RNA Polymerase I Transcription
Homo sapiens, miEAA, miRPathDB Reactome mature

microRNAs (37):
hsa-miR-34a-5p, hsa-miR-5693, hsa-miR-4483, hsa-miR-4745-5p, hsa-miR-100-5p, hsa-miR-8057, hsa-miR-98-5p, hsa-miR-92a-3p, hsa-miR-615-3p, hsa-miR-652-3p, hsa-miR-92b-5p, hsa-miR-6802-5p, hsa-miR-550a-3p, hsa-miR-3940-5p, hsa-miR-6766-5p, hsa-miR-363-5p, hsa-miR-6756-5p, hsa-miR-6748-5p, hsa-miR-17-5p, hsa-miR-4766-5p, hsa-miR-6745, hsa-miR-760, hsa-miR-138-5p, hsa-miR-186-5p, hsa-miR-423-3p,
hsa-miR-4507, hsa-miR-6822-3p, hsa-miR-6069, hsa-miR-629-5p, hsa-miR-1276, hsa-miR-5004-3p, hsa-miR-4481, hsa-miR-146a-3p, hsa-miR-6839-3p, hsa-miR-1306-3p, hsa-miR-1293, hsa-miR-589-3p
